Disease: isolated glycolic aciduria
Species: Xenopus tropicalis
Database: Alliance of Genome Resources disease annotations
Description: A carbohydrate metabolic disorder that is characterized by markedly elevated urinary and plasma glycolate without further metabolic disease consequences and that has material basis in homozygous mutation in the HAO1 gene on chromosome 20p12.
Identifier: DOID:0081464
Parent terms: is a carbohydrate metabolic disorder
Evidence codes: IEA electronic annotation

Associated genes (1):
- hao1 (hydroxyacid oxidase (glycolate oxidase) 1): implicated via orthology, IEA based on HAO1 (Hsa)
